Gene set: Early Infantile Epileptic Encephalopathy With Suppression Bursts
Species: Homo sapiens
Database: Harmonizome dataset DisGeNET Gene-Disease Associations
Link: https://www.disgenet.org/browser/0/1/0/C0393706
Set type: disease
Association: gene-disease associations curated from genetic association studies
Measurement: genetic association by data aggregation from genome-wide association and other genetic association studies

Genes (73):
SOX18, AKT1, HERC6, HMGB1, UBE2V1, TOPBP1, TRIM8, PRKAB1, PLAG1, BRAT1, F3, PIGQ, PNKP, IGF2, MTHFR, PSAT1, ERCC1, HK2, KCNT1, PPP2CA, CD276, MID1, KCNA1, DNM1, SCN2A,
KCNQ2, PRKAA1, SHC3, MTX1, PEDS1, JAK2, HMOX1, PIK3CA, SLC25A22, PIGP, PIK3CB, CDKL5, SIK1, PIK3CG, ARX, MYC, STXBP1, RAG1, NEUROD2, CALN1, SMUG1, EPHB2, GABPA, PEDS1-UBE2V1, GPC3,
SCN1A, NPEPPS, NFE2L2, MMP9, CASK, GNAO1, MAPK1, MGMT, DMXL2, IBSP, PRKAA2, PIF1, SERPINF1, KLK3, TP53, KEAP1, SCN8A, CTCF, ITGA3, PIK3CD, ERCC2, PROS1, EGFR
